Organism: Homo sapiens
Source: miEAA, MNDR precursor

microRNAs (23):
- hsa-mir-32
- hsa-mir-21
- hsa-mir-30a
- hsa-mir-144
- hsa-mir-34a
- hsa-mir-150
- hsa-mir-10a
- hsa-mir-197
- hsa-mir-582
- hsa-mir-23b
- hsa-mir-27a
- hsa-mir-182
- hsa-mir-376b
- hsa-mir-212
- hsa-mir-29b-1
- hsa-mir-493
- hsa-mir-196b
- hsa-mir-335
- hsa-mir-498
- hsa-mir-139
- hsa-mir-377
- hsa-mir-542
- hsa-mir-29c

microRNA set: Uterine leiomyoma
